Structure: MSapapap
Species: Caenorhabditis elegans
Database: Alliance of Genome Resources curated wild-type expression
Description: Embryonic cell of pedigree MSapapap.
Identifier: WBbt:0006685
Parent terms: is a body wall muscle cell from MS lineage; is a embryonic cell; is a VLL muscle

Genes expressed here (3):
- elt-6 (Transcription factor elt-6): (Nematoda Life Stage, in situ reporter) PMID:11532911
- hlh-1 (Myoblast determination protein 1 homolog): (Nematoda Life Stage, immunohistochemistry) PMID:2175254
- egl-18 (Putative transcription factor egl-18): (Nematoda Life Stage, in situ reporter) PMID:11532911
